# UQCRC1

Organism: Homo sapiens
Source: miEAA, NPInter precursor

microRNAs (2):
hsa-mir-1296, hsa-mir-30c-1
